# 3t3

Organism: Homo sapiens
Source: Harmonizome dataset Phosphosite Textmining Biological Term Annotations
Set type: biological term
Association: protein-biological term associations by occurrence of biological term in abstracts of publications describing phosphosite on protein
Measurement: association by text-mining

Genes (107):
AKAP12, AKT1, ALOX5, AURKA, BAD, BRAF, BTG1, CAV1, CAV2, CBL, CDK2, CEACAM1, CEBPA, CEBPB, CLOCK, CSF1R, CTNND2, CTTN, EGFR, EGR1, EIF2S1, ELK1, ERBB2, ERBB4, ESR1,
ETS1, ETS2, ETV6, EZR, FGFR2, FOS, FYN, GNG12, GRB2, GSK3A, GSK3B, H2AX, HCK, HSPB6, IFI16, IGF1R, INSR, L1CAM, LCK, LGALS3, LRRK2, MAP2K1, MAPK1, MAPK14, MAPK3,
MAPKAPK2, MARCKS, MDM2, MET, MITF, MKNK2, MOS, MSN, MYC, NFATC4, NFKB1, NR4A1, NTRK2, PAK1, PIK3R1, PIP5K1B, PLCB1, PLCG1, PLIN1, PLK2, PPP1CA, PPP1R12A, PPP2CA, PRKCA, PRKCB,
PRKCD, PRKCE, PRKCI, PRKCQ, PRKCZ, PRKD1, PSTPIP1, PTK2, PTPRA, PTPRR, RAF1, RB1, RDX, RET, RHOA, RPS6, RPS6KB1, SDC4, SHC1, SRC, STAT1, STAT3, STAT5A, STAT6, STMN1,
TEK, TFRC, TIE1, TP53, TRIP6, UBTF, YWHAB
